Organism: Xenopus laevis
Source: Gene Ontology annotations
Aspect: biological process
Evidence codes: IEA electronic annotation; IMP mutant phenotype; ISS sequence or structural similarity

Genes annotated directly (4):
- gmnc.S (geminin coiled-coil domain containing S homeolog): acts upstream of or within, IMP PMID:20383140
- topbp1.L (DNA topoisomerase II binding protein 1 L homeolog): acts upstream of or within, IMP PMID:12438414; IMP PMID:12743046; IEA
- recql4.L (RecQ helicase-like 4 L homeolog): acts upstream of or within, IMP PMID:15960976
- pola1.S (polymerase (DNA directed), alpha 1, catalytic subunit S homeolog): acts upstream of or within, ISS

Genes annotated directly: acts upstream of or within, IEA (20):
cdc45.L, cdc45.S, cdc6.L, cdc6.S, mcm10.L, mcm2.L, mcm2.S, mcm3.L, mcm4.L, mcm4.S, mcm5.L, mcm5.S, mcm6.2.L, mcm6.L, mcm6.S, mcm7.L, mcm7.S, prim1.S, prim2.S, zmcm3.L

GO term: DNA replication initiation
The process in which DNA-dependent DNA replication is started; it begins when specific sequences, known as origins of replication, are recognized and bound by the origin recognition complex, followed by DNA unwinding.
Identifier: GO:0006270
Synonyms: DNA-dependent DNA replication initiation
Parent terms: is a DNA metabolic process; part of DNA-templated DNA replication
Child terms with annotated genes: cell cycle DNA replication initiation (1)
